Organism: Sus scrofa
Source: Gene Ontology annotations
Aspect: biological process
Evidence codes: IBA biological aspect of ancestor; IEA electronic annotation

Genes annotated directly (6):
- STIM2 (stromal interaction molecule 2): involved in, IBA
- ORAI2 (ORAI calcium release-activated calcium modulator 2): involved in, IBA; IEA
- SRL (sarcalumenin): involved in, IBA
- ORAI1 (ORAI calcium release-activated calcium modulator 1): involved in, IBA; IEA
- ORAI3 (ORAI calcium release-activated calcium modulator 3): involved in, IBA; IEA
- STIM1 (stromal interaction molecule 1): involved in, IBA

Genes annotated directly: involved in, IEA (4):
CRACR2A CRACR2B MS4A1 STIMATE

GO term: store-operated calcium entry
A calcium ion entry mechanism in the plasma membrane activated by the depletion of calcium ion from the internal calcium ion store in the endoplasmic reticulum.
Identifier: GO:0002115
Synonyms: capacitative calcium entry; SOCE; store-operated calcium import
Parent terms: is a calcium ion transport
